# sensitive to okadaic acid

Organism: Schizosaccharomyces pombe
Source: PomBase single-locus phenotype annotations

A phenotype observed in the vegetative growth phase of the life cycle in which cells show increased sensitivity to okadaic acid. Cells stop growing (and may die) at a concentration of okadaic acid that allows wild type cells to grow.

Genes whose perturbation gives this phenotype (2):
- pin1 (peptidyl-prolyl cis-trans isomerase Pin1): pin1delta (deletion, cell growth assay) PMID:11707530
- ppa2 (serine/threonine protein phosphatase PP2A catalytic subunit Ppa2): ppa2delta (deletion, cell growth assay) PMID:8389306; ppa2-cs (amino_acid_mutation, Not assayed or wild type, cell growth assay) PMID:8389306

Identifier: FYPO:0003907
Synonyms: hypersensitive to okadaic acid; sensitive to okadaic acid during vegetative growth
Parent terms: is a increased sensitivity to chemical during vegetative growth
